Rad51B-Rad51C-Rad51D-XRCC2 complex
Danio rerio, Gene Ontology annotations

A DNA recombinase mediator complex that contains the Rad51 paralogs RAD51B, RAD51C, RAD51D, and XRCC2, or orthologs thereof.

Identifier: GO:0033063
Synonyms: BCDX2 complex
Parent terms: is a DNA recombinase mediator complex; is a nuclear protein-containing complex
Aspect: cellular component
Evidence codes: IBA biological aspect of ancestor; IEA electronic annotation

Genes annotated directly (2):
- xrcc2 (X-ray repair complementing 2): part of, IEA
- rad51d (RAD51 paralog D): part of, IBA
